microRNA set: Dnajc16
Species: Mus musculus
Database: miEAA, NPInter mature

microRNAs (46):
- mmu-miR-106a-5p
- mmu-miR-106b-3p
- mmu-miR-130a-3p
- mmu-miR-130b-3p
- mmu-miR-130c
- mmu-miR-149-5p
- mmu-miR-15a-3p
- mmu-miR-15b-3p
- mmu-miR-16-1-3p
- mmu-miR-17-3p
- mmu-miR-1907
- mmu-miR-193a-3p
- mmu-miR-193b-3p
- mmu-miR-1950
- mmu-miR-195a-5p
- mmu-miR-195b
- mmu-miR-19a-3p
- mmu-miR-19b-3p
- mmu-miR-20a-3p
- mmu-miR-20b-3p
- mmu-miR-21a-3p
- mmu-miR-21c
- mmu-miR-291a-3p
- mmu-miR-294-3p
- mmu-miR-295-3p
- mmu-miR-301a-3p
- mmu-miR-301b-3p
- mmu-miR-302a-3p
- mmu-miR-302b-3p
- mmu-miR-302d-3p
- mmu-miR-322-3p
- mmu-miR-375-3p
- mmu-miR-467b-3p
- mmu-miR-497a-5p
- mmu-miR-503-3p
- mmu-miR-6341
- mmu-miR-6342
- mmu-miR-6353
- mmu-miR-6383
- mmu-miR-6389
- mmu-miR-6419
- mmu-miR-721
- mmu-miR-743b-3p
- mmu-miR-7a-1-3p
- mmu-miR-878-3p
- mmu-miR-93-3p
